Relations of Homo sapiens CCDC27 in curated interaction databases, through Pathway Commons

CCDC27 interacts with ALOX12B (IntAct/BioGRID) [PMID 28514442, 33961781]; ALOXE3 (IntAct/BioGRID) [PMID 28514442, 33961781]; CLTCL1 (IntAct/BioGRID) [PMID 28514442, 33961781]; DDX24 (BioGRID) [PMID 35864588]; HAL (IntAct/BioGRID) [PMID 28514442, 33961781]; MAGEA11 (IntAct/BioGRID) [PMID 32296183]; PLEC (IntAct/BioGRID) [PMID 30021884]; PSMA3 (BioGRID) [PMID 30009671]; PTF1A (BioGRID) [PMID 25355311]; WASF2 (IntAct/BioGRID) [PMID 28514442].